# sulfate assimilation

Organism: Candidozyma auris
Source: Gene Ontology annotations
Aspect: biological process
Evidence codes: IEA electronic annotation

The pathways by which inorganic sulfate is processed and incorporated into sulfated compounds.

Genes annotated directly: acts upstream of or within, IEA (7):
- B9J08_000543
- B9J08_002351
- B9J08_002531
- B9J08_002995
- CJI97_001895
- CJI97_003066
- CJI97_005391

Identifier: GO:0000103
Synonyms: sulphate assimilation
Parent terms: is a sulfur compound metabolic process
